MP_ABNORMAL_LAMBDOID_SUTURE_MORPHOLOGY
Mus musculus, MSigDB 2026.2.Mm, Mammalian Phenotype Ontology

any structural anomaly of the dense, fibrous connective tissue joint between the superior border of the occipital bone and the posterior borders of the right and left parietal bones

Exact source: MP:0003841

Members (8):
Ednra, Fgfr3, Gli3, Ibsp, Lmna, Mbtd1, Mmp2, Ptch1
